Organism: Homo sapiens
Source: Harmonizome dataset Allen Brain Atlas Adult Human Brain Tissue Gene Expression Profiles
Set type: tissue
Association: gene-tissue associations by differential expression of gene across tissues
Measurement: gene expression by microarray

High expression (1241):
POLR2K CERS6 SEL1L CDRT15P3 IFT25 PEBP1 OSCAR EFTUD2 ZSCAN5B SEPHS1P4 PTGER4 ATP6V1H PRKAA2 TMEFF2 EIF5 ARPC3 PTGER3 CENPW LCN1 ADGRL3 TUSC1 NDUFC2 DCSTAMP PPP6C SEC63
EPB41L4B CELA1 AP1M2 SUMO3 UROS CYTOR PSTK ZNF101 GPR160 WDR17 SLC29A3 KCTD4 C8orf48 CENPF C1D NDUFS5 HS2ST1 HBQ1 CACUL1 LYPD8 COA6 BEX2 ICE1 NAA30 MCCC1
EIF1AD COA3 ORC5 ARL4A MPP7 SMAP2 UBE2D1 SHISA4 FREM3 MSMO1 CCNH IPPK NHLRC1 TXNL4A CFL1P1 ARL6IP4 CXADR WDR3 COP1 LOC100131482 CFD CALU FAM3C PSMA6 ADAMTS3
AP3M2 MDP1 LSM3 C1DP3 DORIP1 NDC1 GABRA2 PPP1R21 NCAM2 STARD7 KPNA4 PAFAH1B1 CNTNAP2 TMEM100 FRG1 MIEF2 UBR3 MOXD1 LOC100131360 LIPC C2orf80 NIPA2 ERLIN1 TRAPPC6B INHBE
SELENOI NECAB1 UTP15 DSP LANCL2 LRRC39 C19orf12 TCP1 ZNF277 KIFBP PPCS CCDC6 CNTN3 MGST1 ATP2B4 DCAF15 USP25 KRTAP19-4 UGP2 MRPS16 RILPL2 COMMD10 FBLN5 TAS2R9 HBG1
ARPP19 NHSL2 LOC390282 TMEM243 CTAGE10P MYL12B TRMT13 TLE1 CREBL2 HINT1 FOLR2 ACTR3C SNRPB2 RGS18 LOC729739 NUP133 CCDC3 PLAAT1 UBE2S MOCOS GSPT1 TMEM200A CHCHD1 UBE2E2 FUOM
RNF2 ENDOU SNRPCP2 ZNF436 ATG5 PGPEP1L KCNK2 RTCB CAP1 TMEM170B ABCE1 SLA BEX1 SEC11C LOC100288929 RNF32-DT UBE2D2 CADM2 CD47 MMD AMZ2P1 FAS CXADRP3 TSR1 DDX10
C16orf95 GIP RPP30 SURF4 PPP2R3C GALNT8 C5orf22 LIG4 NLN ADGRB3 B9D1 GSKIP TM2D1 KRTAP10-7 CAMK2N1 OR13C2 FKBP1A MAP3K5 LOC344382 CYP26C1 POP4 NRXN1 MRPS11 PLEKHA2 POLR3C
SSTR4 CDC123 C1orf53 EDARADD LMO3 SETD3 VAPA IL33 NDUFAF6 EPHA5 PPP2R2A TAMM41 DEMA1 LSM5 RELCH PPIAL4G FAM171B TMEM80 POLR3B TUBB2A PPP1R2 NBPF4 CHID1 PPP4R2 GMFB
PTPRK TOM1L1 TYW5 PCYT1B LOC100129291 SMKR1 ZNF485 NRCAM TEK DENND10 CYP26B1 MPDZ FIGN ACKR3 MPC2 FKBP1B KRTAP19-1 SRRD RPRM BEX3 ATP5F1E SPCS3 PSMB6 RNF145 VDAC1P1
TMEM117 ZFAND2A SLC25A14 KIRREL2 CNOT7 VSIG4 SERPINB2 NIT2 CXCR5 SYPL2 A1BG MAPK1 HACD4 UBQLN2 PSMB2 HNRNPR ICAM3 MPP2 TPP1 CMSS1 ANXA7 CLSPN CENPS OR4D10 LOC100289060
BNIP3L S100A3 LYRM4 CAPRIN1 TRIP12 CANX RAB6D AGFG1 XRCC6P5 SIRPG ANKRD19P SETDB2 PEX7 LOC401127 ANKMY2 MRPL20 RNF6 CASP7 GUCY1A1 SIRPB1 TMPRSS9 BMPR2 SYN2 TRUB1 TMEM242
PCOTH RLBP1 RRAGA DNAJC19 TRIQK USP46 RNF24 DARS2 CPE CCDC47 KLHL5 NUFIP1 RPA2 UBXN2B RALA PGAM4 SLC17A3 FTH1P20 TMEM213 RPL32 BTNL10P PPP1R1C HSPA8 FOXB2 PPP4R4
DPM2 VAX2 KCNH7 NSA2 GLRA2 UBL5 PNPLA8 NKAIN3 CAPS2 IFT70A GDE1 ZMAT2 CBLL1 SLC6A16 YPEL5 TLCD4 IGSF22 POLR1F ALYREF NUDT18 VOPP1 YWHAH GAST ARMC10P1 VDAC1
PXMP4 WNT5A RHOT1 OPN4 CUL2 DCTN1-AS1 DTWD1 LOC389705 KPNA3 TG ARL6IP5 PBX1 SPINK9 SUB1 KLHL4 NDUFB6 JAG1 YWHAZ HGF TMX3 EMC8 ZNF542P CLUL1 FBXO34 C11orf97
MRTO4 RGS20 GGCX DOK5 PRDM11 SSR4P1 IGSF11 POLR2G MBNL2 NOLC1 METAP1 FAM241A FASTKD2 TMEM150B CDC27 HNRNPKP3 ZFP1 MRPL37 ART3 TAF7 NIFK UBE2B LOC646719 ADM5 LOC391722
METTL9 TAF9 MYB LOC401777 RAP2B COPS4 SRP19 DSEL ACVR2A AKIRIN2 CD27-AS1 MALSU1 GULP1 PTRH2 VEZT HSBP1 CBX4 RPL39L LOC342541 SRSF12 CNOT8 PSMD1 BTG3 PSMC1 CDH1
TNKS2 MIR9-2HG LOC375196 MTA3 UCHL1 NBEA NPTX2 TMSB10 SCN3B PSMB1 TNFSF14 RBBP5 B4GALNT1 STT3B QTMAN ARHGEF28 MRPS35 GOLT1B VSTM2L RNASEH2B BLZF1 TMEM97 CLDND2 LOC392145 BPNT1
LIPT2 WDHD1 WASHC3 IKZF5 DMXL2 PAIP1 LOC100131785 KCNJ5-AS1 LONRF2 ZNF682 SSBP1 SLC49A4 KCNJ1 PCMT1 SESN1 LOC728739 TMEM263 RRP9 SMIM7 PFN3 RAB33A MMAA SLIRP RAB12 AP1G1
TIPRL ZNF649 GRIA2 MBD4 ABHD17C TSHZ2 C1orf52 MOB4 SESN3 RBM11 SLC17A4 NCAPG2 CREG1 FBXO28 PGA3 CMAS CHL1 DUSP14 HBE1 ATP6V0D1 FAM86B3P LINC00671 ANO3 SLCO1C1 CTAGE9
NUS1 CDC42SE2 LYRM9 MACC1 ADAD2 ST6GAL2 LOC402644 MTARC2 SRR RNF139 AP1S2 EXOC6 CCDC87 OAS1 PSMD8 DYRK1A NSF TOR1A KNCN CCR1 KRTAP5-2 ANXA11 SLC30A9 DYNLT2B MTMR12
EPCAM PET100 IQSEC2 MAPK3 RAB22A CPSF2 CHCHD6 FUCA1 NDUFAF8 SLC39A10 CHCHD5 AP1AR DGAT2 CLTRN PALMD CACNA2D1 OOEP PSMD14 PRNP LMBRD2 CLDN20 DBF4 PDHA1 DOK6 CHMP1B
KIR2DL4 DERL2 RANBP3L PHF13 SNRPEP4 ENDOG P2RY12 LRRC42 TAF7L INTS2 BTNL8 LINGO2 EIF3M FUT7 CUTA SSB ARMC10 MRTFB PSMA2 PEX19 B3GALT6 LAPTM4A KLHL12 MTPN CTSO
ZNF93 NOG TIPE3 PDCD2L HCCS CAMLG PXYLP1 NDUFAF1 NTF4 HCAR1 NRDC TMEM135 USP46-DT SEMA4F ABHD2 OPRK1 WFDC12 ACVR1C PLPPR2 TMEM18 ABHD13 OR4C12 ACTN3 KCNG3 MYCL
RGL1 EBI3 RECK TMEM198 UTS2B SPIN2A PLPPR4 PSMA5 TOMM20 RRS1 MINPP1 YWHAQ HYKK ECHDC3 FAM204A HAX1 H2AB1 AK5 CTU1 LINC00320 GUCY1B1 C6orf120 CETN2 LOC728327 RHPN1-AS1
SSH2 MTX3 LOC441052 TAPT1 OR1I1 YPEL2 RSL24D1P11 PIK3CG SNHG20 CAMK1 SKP1 BLTP3B TSC22D1 TTC9B GET4 SYNPO FOXB1 PIANP UBXN8 LRRC57 SEH1L SLC60A1 NPY1R CCDC71L LONP2
CASD1 COPS9 PA2G4 STAU1 TMEM86A MRE11 FLJ42393 TMED2 ARMC9 ANKFN1 NPHS1 ACTR2 DRD1 C2CD2L LINC01565 TMEM208 VPS26C NOC4L ZNRD2 OSCP1 CDK17 OR2A2 DYNLL1 SOCS6 SLC2A5
PPP3CB NOCT TPT1P4 FLJ45079 ANKRD20A11P KLHL29 HBS1L C2orf81 IFT70B SLC25A46 MAMDC2 RAB40B C1orf94 NPY2R KCNIP4 OR52E8 BEX5 UCHL3 IPO5 SERP1 COX11 SLC7A11 SCHIP1 GPR88 ELMO1
PPT1 MSH3 SCG3 FAM229B KLRC3 FBXO3 SNRNP27 NUDT9 SCAMP4 PSMD7 IFT80 DNAJA1 KPNA1 RPL26L1 HAUS6 KDM1B CD27 THAP5 ZNRF4 LOC401805 IFNAR1 PRKCI TRIM24 ERCC8 GNRH2
TRIB1 KRTAP21-2 CACNG6 CT55 CHST15 HCAR3 SSTR1 INS WDR86 MIA2 EEF1AKMT1 XK B3GNT2 DKKL1 TMEM248 PPAT AMELY OTOS HBM PPP3R2 ZNF728 PKIA RAP1GDS1 OPTN VAV1
HMGCR RIF1 ADAM10 LINC00239 RNASEH2C RTN4 LOC100288911 UTF1 LAMP5 CPNE3 TPM3P9 TMPRSS2 SIRAL1 VBP1 STRN3 TSPYL5 GTF2F2 SET BCCIP CYP2B6 OR6X1 UNC93B5 RAP2C TPD52 DNAH7
RPL13AP3 ZC3H12B UPK3A KIF2A HBZ SIRPA ICMT ANOS1 PPP1R1A RGCC QPCTL GPR137B OR8J1 TMEM126A SDAD1 NAA11 TRAPPC2L SLX9 TBX19 ALG1 EPHA10 CLXN CSNK1G3 HBG2 CCNY
IFI6 PPP2R5C KRTAP4-4 GARS1 TMEM65 SPATS1 TYMS PNCK SEL1L2 TMEM50A ATP5IF1 UBA5 RAB14 TMEM106B SPPL3 GNAO1 LIN54 PRKRA CHMP3 SAMHD1 POLR1B ZNF962P YJEFN3 TMEM68 HSPH1
PIM2 FTCDNL1 CNTN5 CCDC74A COL10A1 YWHAE MSL3 ST6GALNAC5 FAM161A HNRNPCL1 RAD17 DKK3 TNP2 MAGI3 SERINC3 ADCY7 GMIP RARS1 ACAT2 KCNA4 KLRC2 CAB39L PSMC6 JAK2 SNX2
GPR150 NAMPT GRSF1 FBXW11 STX7 ALX1 FCGR1BP IL1RAPL2 RTL6 GNAL SEC61G ACE2 NOPCHAP1 MAPRE2 SLC25A47 ANTKMT RPS23 CDH9 MYO3A DENND2C DDX10P2 RAB6A ACAP2 SOWAHA MIB1
KIF12 COX8C ANGEL2 NPR1 SLC1A2 TLCD5 TXN FLJ40288 PPIA USP2 TMEM59L KLRC1 UMPS NDUFAB1 PEDS1-UBE2V1 TMEM254 NAF1 MIF RTP5 TAF9B SH3BGR OXGR1 TNFAIP6 PI15 RPP40
RAB10 TXNDC9 SERTM1 EIF4A1 PSMB5 SH3BP4 LOC131055 THOC3 BRMS1L NEBL-AS1 FERD3L LOC100288560 ATP6V1D C10orf88 SAMD15 CDK7 POLR2L TBPL1 LTBP1 PTDSS1 MRPS18C ALG1L1P BTF3L4 STRAP ETNPPL
CAPZA2 LOC494141 FLJ13224 COPS3 MRPS27 RHCE RTCA STING1 TOGARAM1 PIGF LINC01590 WBP4 ARF4 TRAF5 SLC51B HCFC2 TSGA10IP TPM1 CMTM4 DNAJC25-GNG10 AKR1B10P1 ATOH7 KYAT3 C16orf90 TMEFF1
SLC2A4 FAM151B NR2F2 SNUPN GPD2 GDF5 ADI1 EIF3CL HLA-F-AS1 RRAGB NFS1 PCDH9 SLX9P1 ZNF19 ZNF667 SLC6A18 EIF2AK3 ANKRD13C-DT CUL5 BHLHE22 BIN1 ZBTB33 UBR7 ZNF860 BECN1
RABL2B FAM228B PPP2CA CLDN10 LETR1 TMEM181 ZNG1F ANTXR2 MLLT3 CYFIP1 INSIG2 NT5C3A PLD6 NCBP1 GPAM CERT1 TWSG1 KCNMB2 MIPEP ZNF473CR TM2D3 GNA14 PDGFC KLK2 CYLD
ARID3C LRG1 PNO1 WDR7 MYL5 ZPR1 FNIP1 MDH1B OR4K1 SIVA1 PPIAL4A LINC00319 METTL1 CYP4F11 LOC286359 KPNA2 XIAP OPN1SW VIM ZCCHC17 IL17RA EPHA6 RPRD1A CCDC43 MOB1B
KRTAP12-1 ATXN10 PSRC1 KLHL42 OR52B6 RPAP3 C6orf62 CPLX2 KCNQ1 FLJ12825 SUPT4H1 PTRH1 OR2A1 EIF1AY POT1 TMEM171 NDUFS5P7 ATF7IP2 TOX4 NXF3 TRPC5 FOXD4 PLAA KIF22 CCDC74B
IRAG1-AS1 LOC644662 G6PC1 XRCC6 KRTAP6-3 NUP62CL RSPH9 MAP10 SH3TC1 ZFAND5 PCDHGA4 PLAAT2 NPY5R MRGPRE AR ATG7 PPP3R1 ANKRD13C XPNPEP2 LRRC10 CNN3 NBAS MTHFD2L CYBB ABHD15
ZNF43 ATP8A1 CIPC BBLN CAPNS2 RND3 BRD7P3 SIGLEC8 PKIG GNPTAB LYZL6 DNAJC24 ZCRB1 BICC1 DDB1 MYCBP2 FEZ2 C1QTNF9B IQCJ CCDC185 INPP4B PTPN13 SOX30 GRIA1 RBM18
LRP12 NUDT11 PPP2R2B PDHB MSH5 RPL13AP17 NLRC4 MIR4435-2HG PPP1CB CLMB NLGN1 MAP4K3 PDK3 ATP5MC3 MOCS2 BTBD1 SLC16A2 PARK7 CNIH1 CEP20 PRR19 USP41P CSGALNACT1 TAFA2 GPR142
ANKRD33B PPP1R2B GPBAR1 MESP1 PLIN2 CAP2 NOP14-AS1 LEPROTL1 DNAJC8 CEMIP2 RXYLT1 SEMA4A ZNF26 RAB3IL1 WDR83OS LINC02901 UQCR11 LRATD1 ZNF479 FBXO16 NBDY OVOS1P GRP PNPLA5 TMTC3
GORASP2 NOTCH2NLA OTUD3 TPT1P13 DTNBP1 DLG3 RMI2 IST1 LIMD2 OR5A1 HDGFL1 TULP4 ATP6V1E1 FERMT2 PALM2AKAP2 TSPAN16 TYMSOS ATP6V0C GPC4 HOXD11 PLOD2 NACC1 NELL2 TPT1 SLC36A3
GLI4 NFU1 RGS14 CTAGE4 CAVIN4 ALPK1 ALDOA PP14571 OMG PRSS57 MRC1 LOC157562 DOLK DEFB128 PAOX MACIR PCGF2 MRPS18B PDCD5 TOR3A SIN3B DCLK3 MYCNOS GPR34 FAM20B
DMAC1 ACSM2B TOPBP1 C11orf87 ANHX RAB39B SLC25A51P1 CDKN2D RCOR1 IFT27 KRCC1 RNF181 RNF38 SBNO2 SYT13 MYDGF PDYN RIOX1 ATP6V0B PHLPP1 DMRTC1 ANAPC5 EPB42 DRC1 ECHS1
KIF19 POMP LRATD2 DNAH6 PLEKHF2 ARL15 FILIP1L OR4A47 POLE4 SIMC1 PTCD2 VPS37B CACNA1H TAFA1 CCT6A IDS

Low expression (365):
CASC3, CNTRL, METTL2A, LBX1, SCAND2P, DUX4L15, TAS2R5, HSPA1B, SAFB2, TAF3, PCDHGA2, FOS, KRT18, UST, LOC100134173, RUBCNL, IER2, KRT18P55, LOC100129616, IGLL1, WDR27, ELP5, SIK1, MROH7, CDC42EP5,
CARINH, MAVS, LRRC37A4P, NPIPB15, CEP135, GOLGA6L5P, TRPM7, LARP4, PPCDC, TYW1B, KCNV2, ZNF442, LOC100128108, INTS4P1, ARFRP1, BRF1, SEMA3E, MTND4P12, PURA, AS3MT, PHF2, PHOX2A, JARID2, FOXK1, A4GALT,
LOC392264, GTF2H2B, LOC100130811, STIP1, ZNF490, PGCKA1, CCDC125, GMCL2, CERK, ZNF687, KIF26B, HM13, LINC02907, HYPK, UNC45A, ZNF44, TRIM52, SNORD14E, NAAA, TMEM131L, KLF4, SPACA6, FGF8, LOC100287825, RTL1,
GAS6, PATL1, POLA1, LINC00937, UPP1, GPX3, RBM19, ARHGEF10L, GAREM1, OR2M4, SLC25A15, CHRNA10, RAI2, LINC01249, PYROXD2, GALNT3, COIL, SLC25A29, SNX29P2, KCNJ4, WHAMMP3, MUC20, HERC2P2, CDCA3, UIMC1,
RNF216P1, DUSP1, SNRNP70, FAM90A12, TRAM2, DGCR8, ECRG4, TINAG, CDRT4, LOC100128398, UBXN7, STGC3, NPIPB4, FOSL1, MANBA, VEGFA, PHF8, POM121L1P, HIVEP3, CGAS, LINC00663, PECR, ZNF582, CROCCP3, RUVBL1,
RBM6, UCA1, NFYC-AS1, SETD5, AGO3, MYOZ3, UBAP1L, MAP3K3, JAKMIP3, HILPDA, ZDHHC18, OSBPL5, REL, POFUT4, PPP1R35, TRIM26, MLLT1, RASSF1, ZFHX2, B3GALNT2, TEP1, RBM14, NBPF8, RANBP10, SMG6,
MSX1, FAM193A, CSK, SNX25, ITSN2, PRECSIT, F11R, CES3, RBM33, ZNF641, NBPF22P, DCUN1D2, HCCAT5, CALCOCO1, CCDC136, ANXA2P3, LRCH1, FASTKD5, DISP1, DNAJC21, HMBOX1, MICAL1, CNGA3, MCC, FANCC,
LOC100131471, GBP6, ARL17A, HDAC8, ZFP62, ACIN1, FOXQ1, ST13P1, RPGR, PDXDC2P, ZNF165, DCAF16, CTSZ, ABHD11, OR4F21, PLEKHA6, ANKFY1, LINC00574, AMOTL1, FTSJ3, PHYKPL, LRRC70, OTUD7A, AGAP4, RSRP1,
UPF3A, KANSL2, KRT18P65, SEPTIN6, PILRA, RFX5, ZNF394, NPCDR1, NBPF10, SPRR1B, LOC649305, ADAMTS2, PDLIM2, ARHGEF35, KIF27, CAPRIN2, MALAT1, ANKS3, MKNK2, NSUN2, NR4A2, NBPF7P, ZNF800, GOLGA2P5, ANKAR,
CTIF, POLH, TNRC6A, UGDH, LTB, IL15RA, LOC729141, NBPF11, OR7C2, WNT3, NRG2, FLJ38576, WBP1L, GIT2, SDHAP1, IKBKB, THEM4, CMYA5, H1-4, TRIP11, TBX15, DUSP4, ECM2, EPCIP, ZNF585B,
CCDC157, LINC02210, TSPAN33, EPS8L2, FLJ45513, SRGAP2, CCDC88B, TAF1, SYNE2, ZNF175, JHY, CASKIN1, ANKRD37, ZNF546, SMG1P7, MTG2, ZFAT, PCP4, CCNL1, KCNA2, DUS2, FBXW10, VMA22, EMB, PPIL3,
UGT2B28, ACCS, SNX21, NANOG, MIDN, PRND, ZNF787, GOLGA2P10, FGF6, SLC25A34, SFI1, AHSA2P, MYO1C, LOC220729, MAML1, INPP5E, TTC39B, ST7-OT3, GOLGA6L9, NINL, LOC100190986, INTS4P2, BRD2, GON7, ACSM1,
FZD6, GUCA2B, COA7, FGF18, SORL1, ZNF778, CADM4, MAP2K3, STAG3L2, NUP188, GRHL1, SNORD22, CNTNAP3, SLC9D1, LOC389765, PPP1R14B, LINC01001, CPLX4, GABRP, TTTY6B, EBF4, PRPF3, FAM221A, SDHCP2, UPF1,
LEO1, FLT3, MECP2, RNF113A, NPIPB5, IL4R, OR2T5, CACNA2D2, IGF1R, GPR153, NPHP3, KCNQ1OT1, BICRAL, YARS1, ZFC3H1, MEX3D, DFFA, C8orf33, TOM1, NSUN5P2, INTS9, UBALD2, POGZ, PIP5KL1, RAX2,
FAM95C, ZNF124, GRIK3, ICAM4, RUFY1, G0S2, ADGRG2, LOC100289361, NPIPB8, SLC38A10, KIAA1614, SEPTIN9, MEI1, PMS2P3, SPACA5

Gene set: lateral nucleus, right
